Organism: Homo sapiens
Source: Harmonizome dataset CTD Gene-Disease Associations
Set type: disease
Association: gene-disease associations by manual literature curation
Measurement: association by literature curation

Genes (100):
SMC1A, H2AC16, JAG1, CDH1, NETO2, DTL, SOX4, MYBL1, MYCBP, ATM, ESPL1, HOMER3, SON, SOX11, SERPINF1, FBXW7, TLK1, FGFR4, KDM6A, KDM6B, EP300, KMT2C, IL17RD, ASPM, PTEN,
MIER2, CNTN6, MYB, CCND1, KAT6A, MAGI2, MAGI1, CREBBP, BCL11A, ARID1A, NFIB, PCSK1N, GINS2, ST3GAL4, ERBIN, PIK3CA, GAS2, GAS6, SMARCA2, MORF4L1, DTX4, ARID4B, GUCY1A1, INSRR, VCAN,
MGA, PRKDC, UHRF1, DAPK1, SRCAP, IGFBP2, BRD1, MARCKS, KRT5, FOXP2, NSD1, ATRX, BCOR, EFHD1, NOTCH1, MARK2, FAT1, H1-4, ISYNA1, FANCA, ZIM2, BCORL1, ITGB4, MAML3, KRT15,
SMARCE1, EN1, SETD2, TP53, RBFOX2, TOP2A, ARID5B, KANSL1, MAP2K2, CMTR2, BRCA1, IRX4, WNT5B, JMJD1C, XAGE1B, SLC24A3, FGF16, MLC1, AQP1, MYCN, FOXO3, PYGB, STAG3L1, HRAS, PDZK1

Set: Carcinoma, Adenoid Cystic
Link: http://ctdbase.org/detail.go?type=disease&acc=MESH:D003528
